Organism: Homo sapiens
Source: KEA3, Cheng.KSIN library
Content: kinase-substrate interactions compiled by Cheng and colleagues

Substrates (5):
SLC12A3, RAP1A, SLC12A1, SLC12A2, EEF1D

Kinase: OXSR1 (oxidative stress responsive kinase 1)
